Organism: Homo sapiens
Source: Probes & Drugs

Targets (20):
- LMNA (lamin A/C): biochemical pActivity 5.05
- MEN1 (menin 1): biochemical pActivity 5.0
- CYP1A2 (cytochrome P450 family 1 subfamily A member 2): biochemical pActivity 7.7
- HIF1A (hypoxia inducible factor 1 subunit alpha): biochemical pActivity 4.8
- NFKB1 (nuclear factor kappa B subunit 1): biochemical pActivity 5.35
- MTOR (mechanistic target of rapamycin kinase): cellular pActivity 5.43
- CHRM1 (cholinergic receptor muscarinic 1): biochemical pActivity 5.0
- CYP3A4 (cytochrome P450 family 3 subfamily A member 4): biochemical pActivity 6.6
- MAPT (microtubule associated protein tau): biochemical pActivity 4.8
- CYP2C19 (cytochrome P450 family 2 subfamily C member 19): biochemical pActivity 7.9
- CYP2C9 (cytochrome P450 family 2 subfamily C member 9): biochemical pActivity 7.1
- PMP22 (peripheral myelin protein 22): biochemical pActivity 4.42
- TSHR (thyroid stimulating hormone receptor): biochemical pActivity 4.8
- GMNN (geminin DNA replication inhibitor): biochemical pActivity 4.95
- FTL (ferritin light chain): biochemical pActivity 4.55
- NFO: biochemical pActivity 4.85
- TP53 (tumor protein p53): biochemical pActivity 5.4
- CYP2D6 (cytochrome P450 family 2 subfamily D member 6 (gene/pseudogene)): biochemical pActivity 6.7
- KMT2A (lysine methyltransferase 2A): biochemical pActivity 5.0
- BLM (BLM RecQ like helicase): biochemical pActivity 8.49

Compound: SKF 96365
